# PRG4

Organism: Homo sapiens
Source: Harmonizome dataset Pathway Commons Protein-Protein Interactions
Set type: interacting protein
Association: protein-protein associations from low-throughput or high-throughput protein-protein interaction data
Measurement: association by data aggregation

proteoglycan 4. The protein encoded by this gene is a large proteoglycan that is synthesized by chondrocytes located at the surface of articular cartilage and by some synovial lining cells. This protein contains both chondroitin sulfate and keratan sulfate glycosaminoglycans. It functions as a boundary lubricant at the cartilage surface and contributes to the elastic absorption and energy dissipation of synovial fluid. Mutations in this gene result in camptodactyly-arthropathy-coxa vara-pericarditis syndrome. Alternative splicing results in multiple transcript variants. [provided by RefSeq, Dec 2014] (NCBI Entrez Gene Database, 10216)

Genes (311):
ABCA1, ABCA9, ABCB1, ABRA, ACACA, ACACB, ACTC1, ADAMTS20, ADNP, AGK, AGPAT1, AHNAK, AHNAK2, AIFM2, AJAP1, ALPK3, ANLN, AP4B1, ARFGAP1, ARG1, ARID4B, ARID5B, ATM, ATP5F1C, ATP5PO,
ATP6V1D, BAHCC1, BICRA, BPTF, BRD10, BRWD1, BUB1, C4A, CACNA1G, CALCOCO2, CALD1, CAVIN3, CBFB, CCM2L, CDC26, CDC42EP1, CDK5RAP2, CDV3, CENPV, CEP170, CEP55, CFAP91, CFL1, CHAF1B, CKAP4,
CLEC11A, CLSTN1, CNOT11, CNOT4, CNTN5, CPSF2, CROCC, CSF1, CSMD2, CTBP1, CTR9, CYBA, CYP2U1, DACT1, DDX24, DDX47, DDX51, DENND3, DENND6B, DHX58, DIP2B, DIRAS2, DNAH8, DNAJB12, DPM1,
DUSP15, DYNC1LI1, DYNLRB1, EHHADH, ELFN1, EP400, EPC1, ERBIN, ERP44, ETV3, ETV6, EXOSC1, FAF2, FAM117B, FANCM, FASTKD1, FERMT3, FLNA, FN1, FOSL2, FOXC2, FRMD6, FRMPD4, FZD10, FZR1,
GABRR1, GEMIN5, GFPT1, GPR158, GRB2, GSK3B, GTF3C4, H1-1, H2AC4, H2AZ1, H2BC14, H3-3A, HADHB, HCFC2, HIRA, HK1, HNRNPC, HOXA10, HOXB5, HSD17B4, HSPB1, IGF2BP2, IL16, IL1B, IMMT,
INSM1, ITGAL, JUN, KALRN, KANK2, KARS1, KCNG3, KIAA0319, KIF12, KIF20B, KLF10, KMT2A, LBX2, LCN12, LGALS1, LGALS7B, LIMS1, LOX, LRP1B, LUZP1, MAGEB10, MAGI1, MAP1A, MAP3K1, MAP3K5,
MAP3K7, MAP7D1, MAST4, MATN4, MAX, MCF2L2, MCM4, MCTP2, MED12L, MFHAS1, MIB1, MIDEAS, MRGBP, MRPL14, MRTFA, MTRF1, MUC3A, MUC5AC, MYC, MYO18A, MYO1D, NAIP, NAV3, NCOR1, NCOR2,
NFIL3, NOMO2, NPC1L1, NPR1, NPTX2, NRDC, NUP98, OBSCN, OPHN1, OTUD4, PADI2, PALD1, PCBP2, PDHA2, PDLIM4, PDS5B, PFDN2, PGD, PHF20, PHF6, PITX2, PKM, PLA2G4A, PLEKHH1, PLOD2,
PML, POLG, POLR3A, POP4, PPA2, PPIP5K2, PPP2R3B, PREX2, PRKAR1B, PRR11, PRRC2A, PSMA3, PSMC1, PSMD2, PTBP1, QPCTL, RAB11FIP5, RAD50, RAG1, RALGAPA1, RBFA, RBFOX2, RBM10, RBM39, RFX7,
RIMS2, RPL26L1, RPP30, RPRD2, RPS16, RPS2, RPS21, RPS27L, RRM1, RRP1B, RUNX1, RUNX2, SACS, SAMD9L, SBNO2, SDF4, SDHA, SEC11C, SERPINH1, SETX, SGO2, SH3RF1, SHANK2, SHE, SIPA1L3,
SLC25A10, SMARCA5, SMC6, SMTN, SMYD4, SNRPD2, SNRPF, SNX19, SPATA31H1, SQOR, ST6GALNAC6, SUCLG1, SUCLG2, SYNE1, TAF2, TBL2, TDG, TENM2, TEX2, TMEM131L, TMPRSS11A, TNFRSF18, TNPO1, TNR, TNS2,
TPH1, TPP1, TRABD2A, TRAK1, TRAP1, TRPM1, TRRAP, TUBA4A, TUBB3, TUBB6, TUFM, TXN, UBA1, UBA52, UBTF, UQCRFS1, USP10, USP36, USP48, WDFY3, WIPF1, XKRX, XYLT1, YAF2, ZBTB18,
ZBTB40, ZC3H18, ZC3H7B, ZFHX3, ZNF106, ZNF354B, ZNF541, ZNF586, ZNF703, ZNF740, ZZEF1

Link: http://www.ncbi.nlm.nih.gov/gene/10216
